# ENALAPRIL

Organism: Homo sapiens
Source: Enrichr library DGIdb Drug Targets 2024
Set type: protein targets of a drug or compound
Resource: https://dgidb.org/

Genes (15):
PCGF3, CYP3A4, PNPT1, BDKRB2, PDE5A, TP53, APEX1, HSPA4, GSR, ACE, NOS1, DSP, DPP4, AGT, MAPK8
